Organism: Homo sapiens
Source: Harmonizome dataset GO Biological Process Annotations 2015
Set type: biological process

Genes (35):
- VANGL2 (VANGL planar cell polarity protein 2)
- SFRP1 (secreted frizzled related protein 1)
- FRZB (frizzled related protein)
- SFRP5 (secreted frizzled related protein 5)
- FZD1 (frizzled class receptor 1)
- WNT5A (Wnt family member 5A)
- FZD2 (frizzled class receptor 2)
- FZD9 (frizzled class receptor 9)
- FZD4 (frizzled class receptor 4)
- FZD8 (frizzled class receptor 8)
- FZD10 (frizzled class receptor 10)
- MYOC (myocilin)
- MED12 (mediator complex subunit 12)
- DVL1 (dishevelled segment polarity protein 1)
- RAC1 (Rac family small GTPase 1)
- WNT9B (Wnt family member 9B)
- FZD5 (frizzled class receptor 5)
- DVL3 (dishevelled segment polarity protein 3)
- GRHL3 (grainyhead like transcription factor 3)
- FZD3 (frizzled class receptor 3)
- SFRP4 (secreted frizzled related protein 4)
- WNT11 (Wnt family member 11)
- ZNRF3 (zinc and ring finger 3)
- FZD6 (frizzled class receptor 6)
- CELSR1 (cadherin EGF LAG seven-pass G-type receptor 1)
- SFRP2 (secreted frizzled related protein 2)
- MAGI2 (membrane associated guanylate kinase, WW and PDZ domain containing 2)
- DVL2 (dishevelled segment polarity protein 2)
- WNT7A (Wnt family member 7A)
- CTHRC1 (collagen triple helix repeat containing 1)
- WNT4 (Wnt family member 4)
- FZD7 (frizzled class receptor 7)
- PTK7 (protein tyrosine kinase 7 (inactive))
- ROR2 (ROR family WNT receptor 2)
- SMO (smoothened, frizzled class receptor)

Gene list: non-canonical wnt signaling pathway
The series of molecular signals initiated by binding of a Wnt protein to a frizzled family receptor on the surface of the target cell, followed by propagation of the signal via effectors other than beta-catenin. (Gene Ontology, GO_0035567)
Link: http://amigo.geneontology.org/amigo/term/GO:0035567
